# DG(18:0/0:0/18:2n6)

Organism: Homo sapiens
Source: Harmonizome dataset HMDB Metabolites of Enzymes
Set type: metabolite
Association: protein-metabolite associations by manual literature curation
Measurement: association by literature curation

Genes (108):
LPL, PNLIPRP2, KSR2, PRKCG, PLCB3, PRKCQ, PLCH2, ARHGAP45, DGKH, SGMS1, RASGRP4, RAF1, DGKK, VAV2, GMIP, RAPGEF2, DGKI, LIPC, RASGRP2, PLCZ1, AGK, PLCD1, CEL, PRKCD, PLCD4,
DGKB, PRKD3, DGKD, PRKCE, PLPP2, PNPLA4, KSR1, CDC42BPA, PGS1, DAGLB, PLEKHM3, MOGAT2, DGKG, ARHGAP29, TNS2, PLCG1, DGAT2L6, ARHGEF28, CHPT1, PRKD1, UNC13A, SGMS2, PNLIPRP1, PLCB4, CIT,
PLPP3, PNPLA2, CDS2, MYO9B, DEF8, UNC13B, RASGRP1, AKAP13, PRKCA, VAV3, PLCE1, UNC13C, ARAF, DGKQ, DGKE, STAC3, ROCK2, ARHGEF2, PRKCB, CDC42BPB, PCYT1A, GAL3ST1, PLCB1, PLCB2, MOGAT3,
AWAT2, CDC42BPG, SLC27A1, DAGLA, PNPLA3, ROCK1, PLEKHM1, PITPNM1, PRKCI, TRPC7, PLCG2, PLCH1, TRPC6, LIPE, TRPC3, PNLIPRP3, RASSF1, DGAT2, PRKCH, PLPP1, AWAT1, MOGAT1, CDIPT, LIPG, PNLIP,
PRKCZ, PRKD2, DGAT1, LIPF, PLCD3, DGKA, CDS1, BRAF

Link: http://www.hmdb.ca/metabolites/HMDB56048
